succinate-CoA ligase complex (ADP-forming)
Homo sapiens, Enrichr library Jensen COMPARTMENTS

Set type: proteins located in a subcellular compartment
Resource: http://compartments.jensenlab.org/

Genes (10):
- DGUOK (deoxyguanosine kinase)
- MMD (monocyte to macrophage differentiation associated)
- MPV17 (mitochondrial inner membrane protein MPV17)
- POLG (DNA polymerase gamma, catalytic subunit)
- POLG2 (DNA polymerase gamma 2, accessory subunit)
- RRM2B (ribonucleotide reductase regulatory TP53 inducible subunit M2B)
- SLC25A4 (solute carrier family 25 member 4)
- SUCLA2 (succinate-CoA ligase ADP-forming subunit beta)
- TWNK (twinkle mtDNA helicase)
- TYMP (thymidine phosphorylase)
